Alkyl or aryl (non-methyl) transferases (AAT)
Drosophila melanogaster, FlyBase gene groups

Identifier: FBgg0001121
Parent terms: subgroup of Transferases (TRFS)
Child terms with annotated genes: Unclassified alkyl or aryl (other than methyl) transferases (AAT-U) (13); Glutathione s-transferases (GST) (38); Prenyltransferases (PTF) (15)

Unclassified alkyl or aryl (other than methyl) transferases (AAT-U) (13):
- Agps (Alkylglycerone phosphate synthase)
- CG2006 (uncharacterized protein)
- CG31381 (uncharacterized protein)
- CG4338 (uncharacterized protein)
- Dhps (Deoxyhypusine synthase)
- Dph1 (Diphthamide biosynthesis 1)
- Dph2 (Diphthamide biosynthesis 2)
- Dtwd2 (DTW domain containing 2)
- Hmbs (Hydroxymethylbilane synthase)
- NANS (N-acetylneuraminic acid synthase)
- Sam-S (S-adenosylmethionine Synthetase)
- Sms (Spermine synthase)
- SpdS (Spermidine Synthase)

Glutathione s-transferases (GST) (38):
CG33177, CG33178, gfzf, GstD1, GstD10, GstD11, GstD2, GstD4, GstD5, GstD6, GstD7, GstD8, GstD9, GstE1, GstE10, GstE11, GstE12, GstE13, GstE14, GstE2, GstE3, GstE4, GstE5, GstE6, GstE7,
GstE8, GstE9, GstO1, GstO2, GstO3, GstS1, GstT1, GstT2, GstT3, GstZ1, GstZ2, Mgstl, se

Prenyltransferases (PTF) (15):
betaggt-I, Coq2, Cox10, Dhdds, Fnta, Fntb, Fpps, heix, Pdss2, qless, qm, RabGGTa, RabGGTb, Tango14, temp
